Colon SW837 PDB:200164 SW837 CRC65
Homo sapiens, Enrichr library ProteomicsDB 2020

Set type: proteins with high abundance in a cell line or tissue by mass spectrometry
Resource: https://www.proteomicsdb.org/

Genes (569):
ABCD4, ABI2, ACACA, ACAT1, ACSF2, ACSS2, ADAM9, ADAT2, ADK, ADPGK, AEBP2, AFF4, AGAP1, AGMAT, AHDC1, AIFM2, AIMP1, AKTIP, ALDH1A2, ALDH3B1, ALDH7A1, ALKBH2, ALKBH8, ALS2, AMDHD2,
ANKRD16, ANKRD40, ANXA3, AP1AR, APBB2, APLP2, AREG, ARHGAP12, ARHGAP23, ARHGAP35, ARHGAP39, ARHGAP5, ARHGEF12, ARHGEF16, ARHGEF17, ARHGEF35, ARHGEF5, ARRDC1, ARVCF, ASPSCR1, ASXL2, ATAD3A, ATAD3B, ATG13, ATL2,
ATP6AP1, ATP6AP2, ATP7A, ATP9A, ATPAF1, AURKA, AXIN1, B3GALT6, B4GALT7, BAG4, BAIAP2, BCAP31, BCL9, BCOR, BIRC2, BMI1, BNIP2, BOLA1, BPHL, BRMS1, BRMS1L, C14orf119, C5orf15, C9orf40, CBFA2T2,
CBR1, CCDC82, CCDC85C, CCNB1, CCT3, CCT5, CDAN1, CDC20, CDC25C, CDCA3, CDH1, CDH3, CDK1, CDK16, CDR2L, CDS1, CENPF, CENPS, CETN2, CGREF1, CHCHD10, CHFR, CHPF, CHST14, CINP,
CIT, CKS1B, CLDN3, CLNS1A, CMTM4, CNNM4, COQ7, COX15, COX16, COX19, CRABP2, CRKL, CTNND1, CUL5, CUX1, CYB5B, CYC1, CYTH3, DAB2IP, DBNDD1, DCAF10, DCAF8, DCBLD2, DCPS, DCTD,
DCTPP1, DDHD2, DDR1, DFFB, DGKE, DHFR, DHPS, DHRS2, DHX35, DIP2A, DLAT, DNAJC25, DNM1, DTD2, DUS2, DVL3, DYNC1I1, DYNC1LI2, DYNC2I2, ECT2, EEF1A2, EI24, EIF2S1, EIF4EBP1, EIF5A2,
ELMO3, EMB, EMD, ENDOG, EPB41L1, EPB41L5, EPHA1, ERGIC2, ESPL1, ESRRA, EVI5, EVPL, EXOC3, EXOSC4, EXPH5, FAAP100, FAM20B, FAM3A, FAM50A, FAM8A1, FARP2, FBXL6, FBXO11, FBXO2, FBXO21,
FBXW9, FCER1G, FLVCR1, FMN1, FOXJ3, FOXRED1, FRMD8, FXN, FZD6, G6PD, GABARAPL1, GALE, GALK1, GDA, GDI1, GDPD3, GEMIN2, GGPS1, GLB1L2, GLRX3, GNB1L, GNPTAB, GNPTG, GOLGA1, GPBP1,
GPC1, GPRC5C, GRHL2, GRPEL1, GSS, GSTP1, GTF2IRD1, GTPBP10, HABP4, HAUS5, HAUS6, HINT2, HJURP, HLCS, HMGB3, HMGCR, HMMR, HNRNPLL, HOMER1, HOOK2, HPDL, HPGD, IBA57, ICA1, IFITM3,
IFT46, IFT74, IFT81, IGF1R, IL18, ING3, IRAK1, IRS1, ITFG1, ITGB6, JADE3, JMJD7, KARS1, KCTD9, KIAA1671, KIF18A, KIF1B, KIF20A, KIF20B, KIF3B, KIF5B, KIFAP3, KIRREL1, KLC2, KLC3,
KLC4, KLHL22, KNSTRN, KRT13, KRT23, KRTCAP3, LAMA5, LARP6, LARS1, LGALS3BP, LIN54, LIN9, LPCAT2, LPIN2, LRRC1, LRRC20, LRRK1, LSM1, LTBR, LYRM4, LYRM7, LYST, LZTS2, MACROD1, MAML1,
MANBAL, MANSC1, MAP3K1, MAP3K2, MAP7D2, MAPDA, MBD4, MBTPS1, MED10, MED11, MED13, MED19, MED27, MELK, MEST, METTL1, MFN1, MGA, MICALL2, MIMS2, MKNK1, MLST8, MMAB, MMACHC, MORC2,
MPZL2, MRM1, MRPL12, MRPL14, MRPL16, MRPL18, MRPL23, MRPL27, MRPL32, MRPL33, MRPL38, MRPL42, MRPL45, MRPS18A, MRPS30, MTMR2, MTNAP1, MTOR, MUL1, MUS81, MYBL2, NAAA, NCOA6, NCOA7, NDEL1,
NDRG3, NF1, NFAT5, NFATC2IP, NHSL3, NIPA1, NMT2, NOL3, NSDHL, NSUN2, NSUN6, NT5C, NUDT14, NUDT5, NUSAP1, OCLN, OGDHL, OPLAH, ORC3, ORMDL2, OTUD4, OXA1L, OXR1, PAFAH1B2, PALS1,
PAXIP1, PBX2, PCBD1, PCBD2, PCDH1, PCGF5, PCMTD1, PDP1, PDYN, PDZD11, PECR, PEPD, PEX5, PEX6, PFKFB2, PGS1, PHB1, PHC2, PHF21A, PHLDB1, PHYH, PI4K2B, PIEZO1, PIGG, PKMYT1,
PKP4, PLEKHA6, PLEKHA7, PLEKHG4, PLIN2, PLTP, PLXNA2, PLXNA3, PNPLA2, PNPO, PODXL2, POFUT1, POFUT4, POGK, POLG, POLI, POLL, POM121C, POMGNT1, PPA1, PPFIBP1, PPIP5K1, PPIP5K2, PPP1R13B, PPP2R1B,
PRC1, PRSS8, PSME1, PTPN3, PTRH1, PUS7, PYCR1, PYGO2, QPRT, RAD51AP1, RAD51C, RALGPS2, RANBP1, RARS1, RASAL1, RB1CC1, RBP7, RCCD1, RECQL5, REST, RHBDF2, RHPN2, RILPL1, RPAP1, RPS6KA1,
RPS6KA5, RPTOR, RSBN1L, RTN3, SAC3D1, SACK1D, SAP30L, SAPCD2, SAR1B, SAV1, SCAP, SCD5, SCRIB, SDC4, SDCBP, SERGEF, SERINC5, SERPINB6, SFR1, SFT2D3, SFXN4, SGPL1, SH2D3A, SHB, SHMT1,
SHTN1, SIGMAR1, SIK2, SIK3, SKP2, SLC16A3, SLC20A2, SLC25A36, SLC27A2, SLC2A1, SLC30A1, SLC35F2, SLC37A4, SLC38A9, SLC39A10, SLC39A6, SLC41A3, SLC5A3, SLC9A6, SMAD1, SMG8, SMUG1, SMYD2, SNAP29, SOWAHC,
SOX9, SPA17, SPINT1, SREBF2, ST14, ST3GAL4, STARD13, STEAP3, STRN3, STX3, SUMO1, TACO1, TACSTD2, TADA1, TAF4, TAF7, TAOK2, TATDN1, TBC1D9B, TBP, TCEA3, TENM3, TGFBI, TGFBR1, THAP11,
TINAGL1, TMCO6, TMEM123, TMEM128, TMEM161A, TMEM181, TMEM223, TMEM237, TMEM51, TMEM65, TMEM87A, TMLHE, TMUB2, TNFRSF10A, TOMM34, TOR1AIP2, TP53, TPCN1, TPD52L2, TRAP1, TRERF1, TRIM14, TRIM47, TRIM59, TRIM65,
TRIP13, TRMT11, TRMT2A, TRUB1, TSEN34, TSEN54, TTC12, TTC21B, TTPAL, TXNRD2, TYSND1, TYW1, TYW5, UBE2C, UBE2J2, UBE2T, UBIAD1, UBN1, UGT8, ULK3, UQCC4, USP28, USP40, UXS1, VMA21,
VMP1, VPS13D, WDR45B, WFS1, WIPF2, WNK2, WRNIP1, XYLB, YAP1, ZBTB2, ZBTB40, ZFP62, ZNF185, ZNF511, ZNF579, ZNF740, ZNF770, ZNF773, ZNHIT2
